Transcription factor: ATF4 (activating transcription factor 4)
Species: Homo sapiens
Database: ChEA3 tissue library, circulatory
Content: genes co-expressed with the factor in samples of this tissue

Co-expressed genes (300):
KCMF1, POLR3C, REM2, PLAC8L1, CDC42EP1, FCF1P2, ATP2B3, ATE1OSP, SLC25A28, SLC3A2, TEKT1, SRMS, NHLH1, NLRP9, SLC8A2, SQSTM1, LY6G6C, RP11-1277A3.2, ENDOU, SMTNL1, RP11-55J15.2, MC5R, RRH, MROH8, LY6E,
KRT10-AS1, FAM194C, CMTR1, RASSF1, NEURL3, SNAPC1, GAL3ST1, OR7E115P, FBXO39, AMH, CMPK2, RSAD2, MAJIN, ACR, SP6, SLC10A5, PATL1, UNC5CL, MIA-RAB4B, OASL, FAM86B1, HPX, METAP1D, GPATCH1, ETV7,
TECTA, DASS-161H22.6, RP11-694I15.7, TDRD7, IFIT3, PYY, ZNF296, ISG15, BRAP, STX18, ADPRS, GJB5, TWNK, MX1, IFIT1, SHFL, MIPEPP3, CLDN6, CEACAM20, OR2K2, DCLRE1CP1, RTP4, IFNA20P, FUT7, EPHA8,
OGFR, SPMIP4, VWA3A, RNF114, GPN2, AIMP2, IFIT5, UNC93B1, EPSTI1, RIGI, NOXRED1, RP4-641G12.3, ZNF222, RP11-2C24.5, CLASRP, HERC6, HSD17B3, USP36, DDX31, RMC1, SMIM23, NXF5, USP18, SLC5A11, IFITM1,
HSPA9, IFI6, GNG3, DRICH1, GJB4, GMEB2, RBCK1, SPATS2L, PES1, HELZ2, ALG2, DDN, RP1-102E24.6, SUPV3L1, MATN1, ERN1, ZNF416, YRDC, WDR45B, TRPM1, RP11-113K21.3, GUCA1B, PPP1R15A, FNDC8, NLGN3,
IFIH1, MAIP1, SUPT6H, LRIT3, TRIM14, HLA-DOB, UTP14A, SP110, STX1A, SARS1, AOC2, ZNFX1, AC068134.10, ZSCAN21, OAS3, AMOTL2, TRIM26, UBQLNL, BNIP5, ALKBH1, ANO7L1, IRF7, SUPT5H, DNAJC11, FAF2,
RP11-195E2.1, IFITM3, HERC5, LRRC59, ZNF777, SLC25A38, ZRSR2P1, PNPT1, EMC6, OAS2, OR52K3P, RP11-1319K7.1, RP11-195E2.2, RPS20P23, YARS1, RP9, TEKT5, HSD3B2, DNAJB12, RP11-453E17.3, RP11-6L6.2, PRSS3P4, NOP14, DHX37, TRMT61A,
DHX58, TFB2M, CDK20, AJUBA, KCTD5, CYP21A1P, ARTN, KRT8P12, GDF15, SYCE2, PPAN-P2RY11, RP11-108F13.2, UBE2J2, SLC15A3, FBXO4, PRR22, RP11-476C8.2, ARL14, RRN3, PRKRIP1, ABCB11, SART1, RSPH4A, POLDIP2, TMIE,
FAM24B, NPBWR1, CNKSR1, PIP5K1A, AATF, CEBPG, PISD, MRPL58, MX2, YY1AP1, BTC, VPS37C, NR1D1, OVGP1, PTBP1, ANKLE2, TRIT1, FNDC7, PMM2, OLFM5P, FAM86B2, LLNLR-304A6.2, RELB, XBP1, OAS1,
IFIT2, TIGD4, PYY2, SAMD9, PHC2, DUSP12, OR7E26P, ZNF425, SHLD3, BNIP1, RFPL3S, SURF6, GTPBP4, PALB2, PPP1R18, ZNF596, SLC6A13, MTHFD1L, SERINC4, DDIT3, SHISA5, SRP68, RNF148, C18ORF21, UBAP1,
TFAP2E, OPTN, CITED2, TMEM222, RP5-1055C14.6, CFAP53, BNIP3P11, CYP1A1, AARS1, AC138969.4, N4BP1, NUB1, ZBTB49, CHMP5, ZNF408, DDX60L, ENTR1, C16orf96, TFE3, OR10J3, RELA, CCNB3, C19orf18, GNAT1, AKAP3,
PDCD2L, JHY, GET4, CCDC9, PRDM4, RRP12, RAD21L1, ZNF256, TXNDC11, LCMT1, NSUN2, IL17C, RP4-740C4.5, FAM90A25P, TLR9, CPO, SEC11C, TRIM39, FAM216A, PML, XPO5, OSBP, ATP6V1G2-DDX39B, DGCR8, PNO1
